# GOBP_POSITIVE_REGULATION_OF_UBIQUITIN_PROTEIN_TRANSFERASE_ACTIVITY

Organism: Homo sapiens
Source: MSigDB 2026.2.Hs, GO biological process

positive regulation of ubiquitin-protein transferase activity

Members (12):
- ARRDC3 (arrestin domain containing 3)
- CDC20 (cell division cycle 20)
- RPS2 (ribosomal protein S2)
- MAGEC2 (MAGE family member C2)
- UBE2C (ubiquitin conjugating enzyme E2 C)
- CDC14B (cell division cycle 14B)
- BMI1 (BMI1 proto-oncogene, polycomb ring finger)
- MAGEA2B (MAGE family member A2B)
- UBE2S (ubiquitin conjugating enzyme E2 S)
- MAGEA2 (MAGE family member A2)
- FZR1 (fizzy and cell division cycle 20 related 1)
- ARRDC4 (arrestin domain containing 4)

Exact source: GO:0051443
